Organism: Mus musculus
Source: miEAA, GO Annotations indirect mature

microRNAs (25):
mmu-miR-105, mmu-miR-129-1-3p, mmu-miR-129-2-3p, mmu-miR-150-5p, mmu-miR-1896, mmu-miR-1983, mmu-miR-1b-3p, mmu-miR-291a-3p, mmu-miR-294-3p, mmu-miR-295-3p, mmu-miR-297a-5p, mmu-miR-302a-3p, mmu-miR-302b-3p, mmu-miR-302d-3p, mmu-miR-3064-5p, mmu-miR-3085-3p, mmu-miR-3087-3p, mmu-miR-3097-5p, mmu-miR-3110-5p, mmu-miR-3470b, mmu-miR-412-3p, mmu-miR-471-3p, mmu-miR-5125, mmu-miR-5127, mmu-miR-694

microRNA set: norepinephrine uptake (GO:0051620)
